Organism: Homo sapiens
Source: Harmonizome dataset GO Biological Process Annotations 2025
Set type: biological process
Association: gene-biological process associations from curated gene annotations
Measurement: association by literature curation

Genes (25):
- NEU3 (neuraminidase 3)
- RNASE1 (ribonuclease A family member 1, pancreatic)
- ABCA2 (ATP binding cassette subfamily A member 2)
- ANKRD13A (ankyrin repeat domain 13A)
- PICALM (phosphatidylinositol binding clathrin assembly protein)
- SDCBP (syndecan binding protein)
- LLGL1 (LLGL scribble cell polarity complex component 1)
- PCSK9 (proprotein convertase subtilisin/kexin type 9)
- ANKRD13B (ankyrin repeat domain 13B)
- WDR54 (WD repeat domain 54)
- ADIPOQ (adiponectin, C1Q and collagen domain containing)
- RIN3 (Ras and Rab interactor 3)
- ATXN2 (ataxin 2)
- ARF6 (ARF GTPase 6)
- LRPAP1 (LDL receptor related protein associated protein 1)
- ANKRD13D (ankyrin repeat domain 13D)
- UNC119 (unc-119 lipid binding chaperone)
- ITGAV (integrin subunit alpha V)
- ITGB3 (integrin subunit beta 3)
- APOC1 (apolipoprotein C1)
- ANXA2 (annexin A2)
- APOC3 (apolipoprotein C3)
- UBQLN2 (ubiquilin 2)
- MTMR2 (myotubularin related protein 2)
- APOC2 (apolipoprotein C2)

Set: negative regulation of receptor-mediated endocytosis
Any process that stops, prevents, or reduces the frequency, rate or extent of receptor mediated endocytosis, the uptake of external materials by cells, utilizing receptors to ensure specificity of transport. (Gene Ontology, GO_0048261)
Link: http://amigo.geneontology.org/amigo/term/GO:0048261
